Transcription factor: ZNF277 (zinc finger protein 277)
Species: Homo sapiens
Database: ChEA3 tissue library, muscle
Content: genes co-expressed with the factor in samples of this tissue

Co-expressed genes (300):
TVP23C ZCCHC7 CYP20A1 NEK1 ZNF227 PIBF1 FAM204A MITD1 CWF19L2 CCNH RP11-705C15.2 RSRC1 CEP57L1 RP11-632K20.7 ZNF669 UBE2W RP11-449H3.3 GALK2 SDCCAG8 ZNF350 SRFBP1 ODR4 FBXL13 DRC9 PPIL4
CH17-472G23.2 CDC40 MIER1 WRN ZNF226 ZNF484 ZNF487 CLEC2B RFC1 WDR70 METTL6 DYNC2LI1 MYNN TRMT11 ERCC4 TASP1 CFAP36 KIAA1586 PMS1 ZNF570 HDAC8 ZFAND1 ZNF766 LSM8 RRN3P1
ANAPC10 ERGIC2 IFT38 ERCC8 TGS1 FRG1HP AHI1 GDAP2 ZNF461 PTRH2 KRABD4 CLHC1 DNAJB14 SCFD1 FBXO8 LYPLAL1 CCDC59 SPICE1 DCLRE1C ZNF790 NSUN6 TTC5 SCLT1 NPAT FGFR1OP2
THAP5 MRPL42 PMS2 ZFP30 PTPN2 SLC66A1LP GEMIN2 LIN7C ARID4B CCDC146 PPIL3 ULK4 NSUN3 ZNF81 CCNC ARL13B CFAP300 TRNAU1AP C3orf38 RPS27L COX7A2L SMC5 KLHL28 ZNF544 ZBTB35
SUMO4 DUSP11 EVI5 CENPC KIF27 BBIP1 CNOT2 GPATCH2 YAE1 FRG1CP NSMCE2 CNIH4 CTD-3092A11.1 RP11-305M3.2 SMU1 ZNF136 EAPP RAB33B CTD-2245F17.3 FSBP TRNT1 SLC38A6 THOC1 CREBRF CEP162
USP3 ZNF14 EFCAB10 TMEM68 RP11-8L18.2 TMF1 POLK CRNKL1 ZNF451 CDKL3 PGGT1B ANKRD44 ATG12 LY96 UBE3D RPS6KA6 ERCC6L2 CD58 TBC1D23 PHAX SPATA7 CEP44 PRIMPOL ZNF221 ESCO1
AC144530.1 ZNG1E RP5-859M6.1 RPP30 ZNF880 PLEKHA3 CRYZL1 PDCD10 SEC22A TVP23B TRIP11 RPL3P6 ZNF805 NUP54 RP11-397P13.7 BROX SRBD1 GCC2 POFUT3 PRELID2 CC2D2A APLF ANKRD36C UTP6 ATF2
ARL14EP DTWD1 ANKRD36 RPL21P18 ZNF846 CEP295 LCA5 R3HCC1L ZNF624 BET1 AASDH RP11-380G5.3 KRABD5 RP11-69L16.5 NVL RP11-466H18.1 COQ10B NPM1P40 PRPF18 MAP3K13 RPL21P122 KIN LRRC75A PIK3C3 ZNF35
IFNGR1 BRIX1 RPL34 ZNF121 BAG5 CTD-3236F5.1 SEC62 RP11-378J18.6 RP11-330L19.2 BTBD10 DERL2 PTMAP5 SPACA9 RARS2 NRBF2 THUMPD2 TAF12 RLF RP11-452N17.1 TANK RP11-466F5.3 LRRC69 RAD51B RP11-247I13.3 RPL12P11
ACAP2 TMOD3 IFT74 SREK1IP1 GTF2H2 CTD-3193K9.1 RPS3P6 RPL12P24 CTD-2301A4.3 RPS12P26 FSAF1 CRIPT RPS27P23 CTD-3035D6.1 LSM6 PDCL RP11-214O14.1 RUFY2 RPL18AP3 ALG5 ZNF583 DCUN1D1 CCDC186 ORC5 CTD-2061E19.1
RPS18P12 RP11-346C16.4 RPL3P4 CEP152 CCDC191 AC006445.7 RPAIN RPL21P5 RP11-325E5.4 PMS2P3 RPS18P13 CCDC174 AC140076.1 RPL21P10 TRMT5 MAGOHB TUBD1 NACA3P RP11-235D19.2 RPL21P119 RPL12P15 RPL34P31 NBEAP3 MINDY3 CCDC66
TENT2 CEP192 ZNG1A RBM34 ELP4 RP11-496H15.2 ZNF565 ARHGAP19-SLIT1 AC000081.2 CDK7 FSIP1 AC092798.2 RP11-571F15.3 AC005480.1 RP4-612B18.1 RP11-302B13.1 ZNF250 RPL21P131 ATG3 EXOSC1 RP11-422P24.9 CTC-209L16.1 RP11-289K10.1 SHOC2 RPL32P29
